Organism: Homo sapiens
Source: Enrichr library Orphanet Augmented 2021
Set type: genes associated with a disease
Resource: http://www.orphadata.org/

Genes (101):
AAGAB, ACAT2, ACP1, ADH5, ARF4, ARG2, ARL6IP1, BZW1, C11orf58, CBX3, CCT8, CENPS, CETN2, CISD2, CMAS, CNIH1, COPZ1, COX16, COX7A2L, CYB5B, CYP51A1, DHCR7, DSTN, DYNLL1, EIF2S1,
EIF2S2, ELOVL6, ENOPH1, ERG28, ERH, FADS1, FDFT1, FDPS, FKBP3, GET1, GGCT, GLO1, GNPNAT1, HACD3, HIGD1A, HSBP1, JKAMP, JPT2, KIAA1191, MEA1, MESD, MKKS, MORF4L2, MRPL49, MSMO1,
MTCH2, NAE1, NARS1, NCBP2, NIPSNAP1, NUTF2, OCIAD1, PCMT1, PDIA3, PDIA6, PGRMC1, PPIA, PRDX3, PSAT1, PSMA4, PSMB5, PSMD10, PSMD14, RAB11A, RAN, RARS1, RDH11, RPN2, SC5D, SCD,
SCOC, SKA2, SLC25A17, SPTSSA, SQLE, SRP9, STRAP, SUMO2, SWI5, TARS1, TM2D2, TMBIM6, TMED10, TMED2, TMEM106C, TMEM14A, TMEM9, TMEM97, TMX1, TOMM5, UBE2V2, VTA1, YWHAE, YWHAQ, ZFAND1,
ZMPSTE24

Gene list: Retinitis pigmentosa-juvenile cataract-short stature-intellectual disability syndrome ORPHA:436245
